# Ptf1a (pancreas specific transcription factor, 1a)

Organism: Mus musculus
Source: DoRothEA, low-confidence levels D and E
Confidence scale: A (highest, curated) to E (lowest, predicted from motifs or co-expression)

Confidence E, positive mode of regulation (402):
2700049A03Rik, Abr, Acadvl, Acap3, Actn1, Adad1, Adam11, Adgrl3, Adora2a, Adpgk, Adra1a, Agtpbp1, Aldob, Ankrd13b, Ankrd27, Ano1, Ap1s3, Apba1, Arhgap24, Arhgap27, Arhgef1, Arhgef10, Arhgef10l, Arid5b, Arl6ip4,
Astl, Astn2, Atad2b, Bahd1, Bcl7a, Boc, Brsk2, Bspry, Btg1, C1ql3, C5ar2, Calm1, Camk2n2, Card14, Cav2, Ccdc13, Cd151, Cd9, Cdc25a, Cdh23, Cdk11b, Cdk5r2, Cecr2, Cel, Cep19,
Cfap20dc, Cfap61, Cfap65, Chadl, Chchd10, Chchd7, Chmp5, Chst13, Chsy3, Cldn9, Clec2l, Coa5, Col5a3, Coro2a, Csmd1, Ctbp1, Ctbs, Ctdsp1, Ctrb1, Cyp26a1, Dab1, Dact1, Dbf4, Dennd2d, Dlec1,
Dlg5, Dnajc28, Dnhd1, Dnm1, Dock9, E2f3, Edn3, Egr1, Egr2, Ehmt2, Eif4ebp3, Engase, Epb41l4a, Exoc3l, Exph5, Fa2h, Fahd2a, Fam149a, Fbxw13, Fbxw14, Fbxw15, Fbxw16, Fbxw18, Fbxw19, Fbxw20,
Fbxw21, Fbxw22, Fbxw24, Fbxw25, Fbxw26, Fbxw27, Fbxw28, Fdx1, Fgf12, Fkbp2, Flt4, Fndc5, Fntb, Foxb2, Foxn1, Foxs1, Gabrg3, Gbf1, Gdnf, Gnai2, Gng13, Gng8, Golgb1, Golm2, Gpr139,
Gprc5c, Gpt, Gpx1, Grb7, Grik5, Guca1b, Hand2, Helz, Heyl, Hic2, Hmga1, Hmga1b, Hmgb1, Hmx3, Homer3, Hoxd10, Hs6st1, Hspa4l, Hspb9, Idh3g, Igf2bp3, Igsf11, Il36rn, Ipo5, Ipo9,
Iqsec3, Itga8, Kalrn, Kat2b, Kat7, Kcnc4, Kcne5, Kdm2a, Kdr, Kif21b, Kremen2, Krt24, Lgr6, Lig1, Lrrn4, Ltbr, Ltf, Ly6d, Lzts2, Macrod1, Macroh2a1, Mad1l1, Mad2l2, Madd, Man2a2,
Map3k13, Map3k9, Maz, Mical1, Mis18a, Mllt3, Mob2, Mpp2, Mpst, Mrnip, Mrpl41, Msrb1, Mt3, Mta1, Mtss1, Mtus2, Mx1, Mx2, Mylip, Myo1a, Myt1, Napepld, Nasp, Nbea, Nedd4l,
Nf1, Nfkb1, Nkx3-2, Nle1, Nol6, Npepps, Nphs1, Nr3c2, Nr4a2, Nt5dc2, Ntng1, Nudt17, Obscn, Ogg1, Oma1, Or8d1, Or8d1b, Or8d23, Or8g17, Or8g18, Or8g19, Or8g20, Or8g21, Or8g22, Or8g23,
Or8g26, Or8g27, Or8g28, Or8g30, Or8g32, Or8g34, Otog, Otud4, Pag1, Paqr5, Parp10, Pcbp2, Pcbp4, Pcmtd1, Pcsk7, Pdcd10, Pdcl, Pde5a, Pdia6, Pdx1, Pfkfb3, Phf20, Piga, Pigq, Pigw,
Pigx, Pisd, Piwil4, Pja1, Pla2g2e, Plag1, Plau, Pld4, Plec, Plekhm1, Pnldc1, Pnpla7, Polr2m, Por, Ppif, Ppp1r12c, Ppp1r18, Ppp1r3b, Ppp2r5d, Prdm9, Prelid1, Prep, Prf1, Prkaca, Prmt6,
Prph, Prr5, Prrg3, Psma7, Psmd4, Psors1c2, Ptch1, Ptgdr2, Pth1r, Ptprf, Ptprg, R3hcc1, Rab24, Rab9, Rabl6, Rasgef1a, Rasgrp2, Rassf4, Rbm24, Rbp1, Rcbtb1, Rgs9bp, Rhbdl1, Rnf144b, Rnf214,
Rnf223, Ro60, Rpia, Rpl3l, Rps18, Rrbp1, Rsu1, Rtbdn, Rxra, Samtor, Sbno2, Scaf11, Scrib, Sec22b, Sema4g, Serpini1, Sf3b2, Shc1, Shisa7, Skil, Slc13a3, Slc14a1, Slc1a2, Slc25a22, Slc25a47,
Slc27a1, Slc43a2, Slc4a2, Smim7, Snrnp70, Snx16, Snx4, Sohlh2, Spg7, Spmip6, Ss18l1, Ssr4, Stxbp5, Sun1, Syt2, Tacc1, Tacc2, Taf1, Tbcc, Tbrg1, Tcerg1l, Tex30, Thoc3, Thsd4, Tifa,
Tln2, Tlx2, Tm4sf19, Tmc8, Tmem109, Tmem121b, Tmem131, Tmem132c, Tmem132e, Tmem266, Tmem38a, Tmem63b, Tmem65, Tnfaip2, Tnfrsf18, Tnni1, Tnnt3, Trappc3, Trpm2, Tst, Ttll10, Ube2d3, Ube2o, Ubxn2a, Uchl5,
Unc13d, Unc45a, Unc50, Uqcr10, Usp14, Vax2, Vps52, Wars2, Wdr26, Wdr27, Wdr59, Wdr90, Wfs1, Wnt9a, Xkr4, Ywhah, Zbtb16, Zbtb6, Zcchc24, Zdhhc22, Zfp335, Zfp750, Zfx, Zmat5, Zp1,
Zscan10, Zswim9
